# Natural killer cell, Stomach

Organism: Homo sapiens
Source: CellMarker 2.0
Tissue: Stomach
Condition: normal

Marker genes (1):
- B3GAT1 (beta-1,3-glucuronyltransferase 1): reported as CD57; experiment (PMID 31615816)

Cell Ontology: CL:0000623
Papers: Tumor Immune Microenvironment and Chemosensitivity Signature for Predicting Response to Chemotherapy in Gastric Cancer. Cancer immunology research 2019 (PMID 31615816)
